Disease: Ramon syndrome
Species: Homo sapiens
Database: Orphanet rare diseases and associated genes
Description: A rare, genetic, primary bone dysplasia syndrome characterized by bilateral, painless swelling of the face extending from the mandible to the inferior orbital margins (cherubism), epilepsy, gingival fibromatosis (possibly obscuring teeth), and intellectual disability. Other associated variable features include hypertrichosis, stunted growth, juvenile rheumatoid arthritis, and development of ocular abnormalities (e.g. pigmentary retinopathy, optic disc pallor, Axenfeld anomaly). Radiological images typically show bilateral multifocal radiolucency involving the body, angle and ramus of the mandible and coronoid process.
Identifier: ORPHA:3019
Parent terms: is a Primary bone dysplasia with disorganized development of skeletal components; is a Malformation syndrome with odontal and/or periodontal component; is a Multiple congenital anomalies/dysmorphic syndrome-intellectual disability; is a Genetic multiple congenital anomalies/dysmorphic syndrome-intellectual disability; is a Genetic malformation syndrome with odontal and/or periodontal component

Associated genes (1):
- ELMO2 (engulfment and cell motility 2): disease-causing germline mutation(s), PMID:29095483
